# SKMEL1

Organism: Homo sapiens
Source: Harmonizome dataset CCLE Cell Line Gene Expression Profiles
Set type: cell line
Association: gene-cell line associations by differential expression of gene across cell lines
Measurement: gene expression by microarray

High expression (469):
C17orf78, EVC2, NMRK2, TMEM272, TMEM163, SLC9A3, RGS12, SFSWAP, QDPR, PYROXD2, TUBA8, NSG1, TERT, MMP17, PTPRN2, SCML4, METTL9, ANKRD39, PACSIN2, RELL1, FLJ41757, ATP6V0A1, SLC9A3-OT1, SLC25A4, DSTYK,
TBC1D14, SEMA4C, ANKRD23, LRPAP1, BMPR2, ZNF106, FGFBP2, PCSK6, MAG, MCHR1, ASPNAT, NFATC2, FERRY3, MIMS1, CREBL2, CTSB, ADIPOR2, MYO10, STK32A, LAP3, MC1R, VARS2, IDI2-AS1, NICOL1, HAUS3,
TTC3, ZBTB49, RHOQ, LCORL, AARS2, TMEM204, FGF1, STK32B, EVC, SLC24A4, TIGAR, NDUFA9, RAB27A, RNF175, SPATS1, CDC16, SNX10, MAPKBP1, GYG2, NLRP6, CEP131, MGAT5, ARHGEF3, FBXL5, ADD1,
KIN, TLNRD1, MYO5A, B4GALT5, DIPK1B, SLC30A2, CPB2, RLBP1, LOC285000, OCIAD1, ARSG, SMIM3, FBXO44, FMOD, CC2D2A, SNRNP35, RNF14, MCOLN3, ASB11, TEKT5, LINC00029, ERC1, PSEN2, MIMS2, AMZ2,
CHST11, RTF2, TFPT, ANKS1A, APOO, LRP2, ZCCHC4, FABP3, MBD6, IGSF6, DNAI3, SCUBE2, ITGA10, CLCN7, SCARB1, GJB1, RNF4, CPEB2, NAV2, GNPDA2, MREG, WFS1, CDKAL1, SLC45A2, PRKG2,
NDUFA8, ZBED11, DCTN2, BORCS5, CYGB, SLAIN2, ACP5, ST3GAL6, DCAF16, FAM222B, VPS26C, TRIM51, TSPYL3, CYTL1, LRMDA, OGFOD3, LOC157273, GAK, KLHL5, MFSD12, CHCHD6, BAIAP2L2, ANKH, KRT10-AS1, KANK1,
RETSAT, EP400, LONP2, ETV4, TRAV10, ATP6V1E2, CCDC149, BLVRA, CPA2, ANAPC4, CYTH3, ATP5MC3, ATP5ME, STX18, GYPC, CA6, C10orf90, SEC14L1, FRG2C, SPIRE1, MBP, MCOLN1, ZNF622, DNAJA4, RAB6B,
TPTE2P6, PIP4P2, TRPV2, TMEM128, COMMD8, SHE, VPS18, RAB38, BOD1L1, NIPA1, NDUFS3, BBS5, TMCC2, PIP4K2C, C1orf216, MAD2L1BP, CCDC140, AKR1D1, ST8SIA1, PINX1, SNX9, GJA3, C21orf91, COPS8, C1QTNF1,
SAMM50, MLANA, STXBP1, BIRC7, LGI3, ADGRA3, DRAXIN, APOE, MSRB2, RAB3A, IL17RD, GPR143, HSDL1, CAPS, PYY, COX20, TTYH2, UCN2, HIGD1B, ABHD2, FMN1, GPRC5B, MON2, TGFBRAP1, PNLIPRP2,
PPY, MSANTD4, QPCT, LINC00518, ATP9A, SLC1A5, PDK3, SLBP, LINC00520, PTTG3P, ETV5, TBC1D7, SLC7A6OS, TRMT44, DNAH9, STX2, CPN1, LINC00326, LOC100505592, TSFM, VPS11, TBC1D16, OR2B2, KDM5A, CDYL,
CDK5R1, TDRD3, ATP6V1C1, DYRK4, ADGRG2, SEMA6B, SOX5, CDX4, WDSUB1, FOXM1, GUF1, LINC00488, LINC00189, RAD51AP1, PCDHGC3, UBE2K, WDFY1, MDH1, TUBB4A, LOC440434, ADCY2, GSTO1, ADARB1, PNMA8A, PPEF1,
DHX33, LRRC39, CTDSP2, GPAT4, SLC12A7, PLCL1, GMPR, SLC67A1-AS, GAB2, ADGRG1, PCDH7, CHN2, CYP27A1, ACO2, WNK1, ATOX1, CDK4, GAPDHS, PTTG1, SLC35B4, ROPN1, CAPN3, MITF, ANGPT2, NRG3,
GBX2, TMEM161B, EXOC4, FASTK, LRGUK, KIAA0232, ACOX3, P2RX7, FNIP2, SNCA, ZNF697, STRA6, MPHOSPH9, TBXA2R, METTL1, SGCD, A2M, ZNF706, SPAG9, EPS15L1, APOC1, ATP6V0C, ETNPPL, PCGF3, DHX15,
ARSB, TYR, FAM171B, MLLT1, CD63, MLX, MAPDA, TFRC, GPM6B, INPP5F, PRMT2, TRIL, RPL23AP32, TRIM63, OGDHL, IL16, ZNF441, EEF1AKMT3, TNFRSF14, SPRY4, GRPEL1, UBL3, NCAPG, SNX1, OS9,
PTTG2, NDUFB3, LIF, BCL2A1, CMTM7, STIM2, ADCK2, MT3, PMEL, OR2J2, TULP3, CILK1, ATP6V1F, ARHGEF25, STX7, RAB5C, CFAP161, COL9A3, SDCBP, RALYL, ST7, RADIL, OSTM1, ADAM20, ATP6V0E2,
DGKQ, DNASE2B, PIGH, TSPAN31, HMG20B, TCN2, LOC100505564, PITRM1, PACRGL, DERA, RAB28, CPXM1, RAB35, ST6GALNAC3, LONRF1, LOC100505498, LOC100129361, RAPGEF4, OR2L1P, ENTREP2, LRRC8C-DT, IDH3A, WDR1, FAM53A, NPTX2,
ANO4, ASAH1, SORCS1, RGS10, HEXA, SLC15A4, DENR, PRELID2, TUSC3, SMIM20, VMA12, DKFZp434L192, TAS2R14, CMC2, ACTRT2, HEY1, APCDD1, SLC6A17, BAALC, NELFA, NDE1, RTN4RL1, GPATCH2L, DAB2IP, GSS,
RANBP10, BCAS3, TRMU, SPON2, RETREG1, COPRS, UBE2B, PRMT7, LOC100507221, SPESP1, SLC23A2, AGAP3, TMEM229B, TRPM1, LRRN4CL, ZFYVE16, CITED1, HTT, PLCG1, GDF15, TRIAP1, VWF, UNK, PI4K2A, PTGR3,
TEX41, FBXO22, GGA1, TRAK2, ACADS, SPSB1, B4GALNT3, RPS27L, IL10, LENG1, LAMTOR3, KLF14, COPG2, NKX2-5, ICOS, SLC16A6, NDUFA11, SLC7A8, TTTY14

Low expression (302):
YY1, RC3H2, FRMPD1, MTA1, BTBD7, MARK3, SETD3, ATXN3, BAG5, PDCL, TPCN2, PPHLN1, FBRSL1, NSUN4, ANAPC2, SPP2, MYL1, RCOR1, TAF12, C9orf57, MYL6, BCDIN3D, SCNN1D, DDX24, WDR20,
METTL25B, PPP2R5C, PPP4R3A, TM2D3, PAPOLA, PACS2, CPSF2, MAVS, GOLGA5, B3GNT8, NUP37, BICD1, CHRM1, ANKLE2, CCNK, CELA3B, RPRD1A, DKFZP434J0226, ZCRB1, RAB21, CCT8L2, TRAFD1, MIER1, CXorf65, IGHV3-9,
NEUROD2, SIVA1, PAPOLG, WTAP, CDCA4, XRCC3, SLC50A1, ARHGEF17, HDGF, SART3, C12orf75, CDK9, SPTLC1, ZNF345, SLC30A6, ADAM32, TRAF3, ASF1A, OR2J3, ITPA, TOR1A, TDP1, COX4I2, CFAP126, OXTR,
PWAR5, CDC50A, CIZ1, MAPKAPK5, TMEM198B, B4GALT1, ZC3H14, CSNK2A1, TCN1, SLC38A9, NCBP1, VRK1, BRAP, LY6K, DDX31, TMEM203, NIPSNAP1, FPGS, GLRX5, PYM1, NFYB, PYY2, PRKAB2, PRPF4, UBE3B,
IL11RA, NDUFB1, TRIP6, TMEM39B, TAF1L, CFAP107, THUMPD1, FBXW2, NAA25, REXO4, NIPSNAP3A, MAP3K7, PIAS3, PRRC2B, MYRFL, PPP1R15B, LASP1, YAF2, COQ4, ORM2, MAP4K5, DNAAF10, TUBA1C, IFI27L1, ANP32B,
ATP5MJ, CDRT15L2, EIF5, ZNF76, PPIL4, NSUN2, CLDND2, ODF2, EXD3, SLC25A41, FKSG29, PPP6C, SLC51B, CNPY1, RABGAP1, SELP, LRRC8A, TTC32, EPOP, NHERF2, CD37, VPREB3, ACOT6, SPINK5, LTA4H,
GOLGA3, ZCCHC7, DICER1, GPBP1L1, LHPP, ZNF626, ZBTB5, PRAP1, SNTN, SPACA6, LOC100130458, UBOX5, APH1A, ATF6, CPA5, PREP, TMEM256, TRIP11, RPP25L, LINC01549, RABL3, RWDD2B, TBP, NEFL, IPO8,
HSP90AA1, LOC100506469, ERICH6, PDE2A, ZNF208, ANGPTL3, KANK4, CATSPERE, ASB6, ABRA, PLCXD3, DUSP11, DMRT3, CDC37L1, POU5F1P3, TTBK1, LINC02078, MMP10, COA8, CALHM3, GON7, RGS22, METAP2, CAPN12, ADK,
MS4A4A, HTR7, PSMF1, FLNB, FUBP3, ALDH18A1, MRPL42, SAGE1, NRARP, LOC100505774, FOXN1, MSL3, AKIRIN2, FUT9, LCT, PIGZ, TSTD2, OR5V1, CAMKMT, GLTP, INKA1, ZNF644, RPS6, ORC3, ADSS1,
VEZT, SNHG10, CAD, RAB10, EFNB1, PPP1R10, NELFB, LPCAT1, ONECUT3, SCN4B, SPIN1, ANO6, ZNF510, GTF3C5, SRRM1, GCK, CTXN3, DDX4, KRT19P2, GSE1, CES1P1, TUBA4A, TENT4A, TXNRD2, SYNCRIP,
KPNA6, FCER1A, SHH, ALX3, UBE2R2, KPNA4, ATXN7L2, ATP1A4, TOPORS, H2BC5, PPP4R3B, ZBTB2, PIGF, GOPC, AKT1, DOLPP1, DAOA, ZNF280C, SEC61B, GCM1, MAS1, PDGFRB, FBXL18, SNX5, H3C2,
TBR1, SRY, SLCO1A2, FGF21, FCF1, RBFOX3, PSORS1C2, ZNF839, IFNA21, TMEM171, PSMD5, CCDC171, SLC35A2, FAM3D, GNA14, ADAR, B3GALT5, PUM1, POLR3B, PSG1, POLR3F, TAF2, MAP3K4, ZBTB6, MIER3,
FOXJ3, TRERF1
